# ZNF584 (zinc finger protein 584)

Organism: Homo sapiens
Source: ChEA3 tissue library, lung
Content: genes co-expressed with the factor in samples of this tissue

Co-expressed genes (300):
EID2B, PNLIPP1, CEP76, QTRT2, HMGB1P39, KCNN1, ZNF177, SLC25A33, MIEF2, PAXIP1, ZNF215, GMEB1, RPL7P9, PCDHB9, RAB6C, PAICSP1, ACTA1, SPATA21, CXXC5, DISP2, RP11-147I3.1, PARPBP, SEPTIN7P9, EMC4, FAM197Y3,
HAUS3, CNDP1, FAM197Y7, MPLKIP, TMEM168, BDNF, XXBAC-BCX105G6.12, UBE2Q2P1, PTRH1, ZRANB3, ACTG1P23, FOXH1, POLR1G, PUDP, C20orf144, NARF, INGX, RP11-346C16.4, KCNJ14, TIMM44, B3GALT1, RP11-365F18.3, GID4, FAM216A, CCDC38,
CATSPERH, ABHD1, YWHAQP5, DHRS7, AL365202.1, HRK, PECR, C2orf92, MRPS11, RPL26P19, PABPC1P11, CTD-2547L16.3, FAM135A, MTND2P12, ASB18, WNT9B, CDH12, PNPT1, CABP4, ZNF716, LSM7, PSTK, AGBL4, KCNA7, GATD1,
CALN1, P2RY11, UBE2V2, PRR19, TIGD6, SLC38A6, DOC2A, AFG3L1P, RP11-153I24.5, KICS2, THG1L, NOL9, ZSCAN5A, MAPDA, TRAPPC5, ACOT1, RP11-177B4.1, DNAJC2, SYNJ2BP, HCFC1R1, EBPL, AL049794.1, LYRM4, LMNTD1, MALSU1,
RASSF9, ACTR3C, ZNF724, IAPP, OAZ3, TLR10, AC090154.1, H2BC26, RP11-12M9.4, ZNF461, SPATA33, AC004824.1, AC004824.2, MRLN, RP11-339B9.1, CCDC62, CTD-2521M24.13, GALK2, PRR5, NDRG3, CHEK2, RP11-346I3.2, SLC25A53, MTRNR2L2, AC023491.2,
AC010287.1, MRPL22, CTD-2179L22.1, CLUL1, PMS2P2, ACER1, USE1, PRELID2, RPP30, SLC25A21, CTD-2206N4.4, GRM1, FAM78B, SLC25A17, HARBI1, MCTS1, AC096664.1, TREH, OSER1, GEMIN2, CTD-2542C24.2, ZNF674, LRRC34, ZNF396, FAM178B,
ZNF157, RP11-382D8.5, AC079753.4, AS3MT, ALG5, TIMM10, NKX6-2, RP11-760D2.13, ANAPC10, CATSPER2P1, AL353898.1, CLEC3A, RP11-175B9.3, COA8, RNFT2, CRK, LDB3, NUDT16L1, RP11-266I3.1, ZNF707, PCDHB13, KIAA1958, NTMT1, MRPS15, AIMP2,
HSP90AA2P, ZFP37, NUP42, TXNDC17, SLC51A, RUVBL2, FAM106A, KCNN2, SKA1, RP11-50D9.1, RP11-551L14.4, BCL2L2-PABPN1, RP11-333E13.4, METTL2B, IFT56, PPIAP22, MPHOSPH9, BNIP3P28, SLC25A14, CLDND2, EIF2S1, KIF18A, C1orf167, COMMD1, TMSB4XP1,
TMEM192, AC008686.1, CYP1A2, TBC1D31, CDH18, FAM227B, GIN1, NME7, PRAF2, COQ6, MTERF3, SFXN5, TMSB4XP2, HECW1, MAP2K7, ZNF347, FRMD1, MILR1, SWSAP1, TRUB2, CTD-2290C23.1, AC007347.1, MORN4, MRPS26, PCBD2,
METTL2A, NECTIN4-AS1, DNAJC18, AC079250.1, FBXO44, TSC22D2, RPL30P15, SEMA4F, DCAF13, PSMD9, FAHD1, CINP, DIRAS2, RP11-154D3.1, TADA2B, ZNF835, DMGDH, RNF181, ECI2, NHP2, FAM9C, FBXO43, GFOD2, ZNF567, RP3-499B10.3,
PSMG1, CAGE1, MTND4P30, STARD6, CTC-281F24.3, C2orf80, ZNF557, PPIAP31, ST20, NUBPL, STPG1, KLHL7, TMEM138, SAYSD1, YWHAEP7, PANO1, CTD-3035D6.1, FDXACB1, C17orf75, NFS1, PYGM, DDX52, AFG1L, ZNF568, C16orf95,
COPS8, RP11-231P20.2, NOL7, GRM6, NBR2, CCDC142, TMEM105, ZNHIT1, AC069542.1, CIAO2B, RP11-12M9.3, ANAPC11, DMC1, ZNF527, GINS3, PIDD1, BCAS2, UBE2D4, CMC4, PBOV1, PSMG4, WDR18, METTL6, CROCCP3, GADD45GIP1
